high-affinity potassium ion transmembrane transporter activity
Dictyostelium discoideum, Gene Ontology annotations

Enables the transfer of potassium ions from one side of a membrane to the other. In high-affinity transport the transporter is able to bind the solute even if it is only present at very low concentrations.

Identifier: GO:0140107
Parent terms: is a potassium ion transmembrane transporter activity
Aspect: molecular function
Evidence codes: IBA biological aspect of ancestor

Genes annotated directly (1):
- DDB_G0292412 (cation transporter): enables, IBA
